dTMP salvage
Caenorhabditis elegans, Gene Ontology annotations

Any process which produces dTMP, deoxyribosylthymine monophosphate (2'-deoxyribosylthymine 5'-phosphate) without de novo synthesis.

Identifier: GO:0036198
Parent terms: is a dTMP biosynthetic process; is a pyrimidine deoxyribonucleotide salvage
Aspect: biological process
Evidence codes: IBA biological aspect of ancestor

Genes annotated directly (1):
- thk-1 (Thymidine kinase): involved in, IBA
